Gene set: Mandibulofacial Dysostosis
Species: Homo sapiens
Database: Harmonizome dataset DisGeNET Gene-Disease Associations
Link: https://www.disgenet.org/browser/0/1/0/C0242387
Set type: disease
Association: gene-disease associations curated from genetic association studies
Measurement: genetic association by data aggregation from genome-wide association and other genetic association studies

Genes (40):
ANXA6, CAMK2A, CHD7, CNBP, COL11A2, CRP, CSNK2A1, CUL3, DDX21, EDNRA, EFTUD2, ERGIC2, FGFR4, HIF1A, IL13, IL1A, IL1B, KBTBD8, NDST1, NOG, NOLC1, NR3C1, PARP1, PCNA, PITX1,
POLR1A, POLR1B, POLR1C, POLR1D, PRDX2, QDPR, RPS14, RPS19, SLC6A7, SPARC, TCEA1, TCOF1, TNF, TP53, WDR43
